Organism: Homo sapiens
Source: ChEA3 tissue library, liver
Content: genes co-expressed with the factor in samples of this tissue

Co-expressed genes (300):
LUM, P4HA2, LINC02572, PMP22, FKBP7, PROK1, CILP2, GPM6B, WFDC10B, DIRC1, DLK1, RP4-799G3.1, SERPINE2, TMEM190, RP11-119H12.5, RP11-411B10.8, RP11-69I13.1, PRAC2, RPS15AP32, OSTN, IGFBP3, ANKRD36P1, SPRR2E, RPL36P1, RP11-812D23.1,
AC074367.1, MATN2, CPZ, NPY, RP11-325P15.2, CIB4, RP11-151G12.2, RP11-25D10.2, RP11-834C11.12, RP11-536C10.14, BTBD17, RP11-318K12.3, PLD3, ST6GALNAC5, CCDC184, IL33R, TYRP1, HTR7, HPSE2, BAMBI, CH17-140K24.8, RP11-404F10.6, MCRIP2P1, RP11-474L23.3, RP11-91P24.3,
RP1-161N10.1, CALML5, GARIN4, COX7A2P2, OR4A49P, RPL35AP32, OR10A2, SCG2, FBXO47, MFAP2, SOAT1, CAPNS2, CRYAB, RP11-507K13.6, SNAI2, STRA6, MFAP4, RP13-565O16.2, GPX8, TGFBR3, TNNT3, ASS1P6, FAM90A11, ADAM18, RP11-173M1.5,
RP11-252P18.1, CSRP2, AC009502.1, PYDC1, NUDT11, RSPO2, KRT17P2, COPS8, CPA1, CTD-3145H4.1, PRR16, MSX2, NECAB1, DEGS1, RBMXP4, COL3A1, BOC, GNAI1, ZNF816-ZNF321P, KCNIP3, TIMP4, FABP5P1, CASTOR1, OR7E66P, RP11-389C8.1,
ZC2HC1A, CBX3P3, MMP23A, TRAM1L1, CATSPER4, CYP1B1, ATP1B3, PYGO1, KDELR3, SPARC, RAB1A, TMEM216, TMED3, LOX, RECK, FSCN1P1, GLIS1, GAPDHP57, RP11-626I20.1, CRISPLD2, FAM218A, LIPK, BTF3P9, COL5A1, HOXC8,
P2RX2, KRTDAP, C6orf58, SDCBP, IGFBP6, CASQ1, ACP3, SEMA6D, CXCL14, IQCB1, SPATA31F3, SLC39A2, RP5-1042K10.12, LIMS4, YWHAQ, S100A5, CILP, CERS5, STXBP6, KDM5B, TMEM39A, FKBP14, ARMCX1, ZNF501, SELENOM,
ZFP37, TMEM43, POGLUT2, ROR2, PTGES, NAP1L3, RP11-432B6.3, CERCAM, CCNG2, WDR41, LAYN, PHB1P18, ADAMTS6, HNRNPCP4, MC4R, PAM, PCYOX1L, CCL7, TRIM61, AC027612.6, YIPF5, MB21D2, AC004754.3, FANK1, NSG1,
CRYZL1, CDH11, GPR78, CACNA2D3, ANXA1, GPX7, WNT5A, PLA2G4A, POLD3, PRAF2, PRDM6, FBN1, IRX2, DCAF12L2, GPR20, TUSC3, EGR2, TP53AIP1, MARVELD1, P3H4, DCN, MLLT11, RPL15, CUX1, ST6GALNAC3,
XAGE2, MAGED2, KDELR2, ARF4, B3GNT9, RPL29P19, IRX2-DT, LHFPL6, PDZRN3, PORCN, ADAMTS1, JPH2, ARHGEF19, TIMP1, DASS-161H22.6, CRISPLD1, HDAC2, NUP54, C8orf88, AHNAK2, EFEMP2, INSL3, ANXA8, IGFL2, ZNF311,
CTF1, RP11-54D18.2, MAGEL2, TRIM63, LGALS7, PTK7, ATP2B4, CPSF4L, MARCHF10, RAB34, NFATC4, VLDLR, TIMP3, ZNF677, BMP1, ZNF827, ID4, SAMTOR, POLR3D, TMSB15B, ARC, MXRA8, SLC27A6, NOG, RAB22A,
AP000344.4, TBX18, DSC3, RP11-339B21.8, ARL5AP3, SPEG, CD46, KLF4, OSTC, SMTNL2, HAND1, CDON, LRRC23, MAML2, GALNT7, KCNK12, GSTM3, P3H1, CDC42EP5, TEKT3, FAP, BZW2, MFAP5, LMCD1, COL15A1,
DNAJB4, UBQLN1, CCDC80, EFS, SLITRK6, TRERF1, TMEM165, RP3-468K18.5, ADAMTS2, SLC2A1, IKBIP, ELF4, EFCAB7, GPSM2, HPCAL4, SEMA5A, MAGEH1, TMTC2, FBN2, PHETA2, PRDM4, ANXA8L1, NKAIN4, ALOXE3, PIAS1

Transcription factor: PLAGL1 (PLAG1 like zinc finger 1)
